Fluorometholone
Homo sapiens, Harmonizome dataset DrugBank Drug Targets

A member of the class of glucocorticoids that is Delta(1)-progesterone substituted at positions 11beta and 17 by hydroxy groups, at position 6alpha by a methyl group and at position 9 by a fluoro group. Used for the treatment of corticosteroid-responsive inflammation of the palpebral and bulbar conjunctiva, cornea and anterior segment of the globe. (Chemical Entities of Biological Interest Ontology, CHEBI_31625)

Link: http://www.drugbank.ca/drugs/DB00324
Set type: drug
Association: protein-drug associations by manual literature curation
Measurement: association by literature curation

Genes (3):
- CYP3A4 (cytochrome P450 family 3 subfamily A member 4)
- NR3C1 (nuclear receptor subfamily 3 group C member 1)
- SERPINA6 (serpin family A member 6)
